Organism: Sus scrofa
Source: Gene Ontology annotations
Aspect: molecular function
Evidence codes: IEA electronic annotation; ISS sequence or structural similarity

Genes annotated directly (4):
- GJA3: enables, IEA
- PANX3 (pannexin 3): enables, IEA
- GJA1: enables, IEA; ISS
- GJA5: enables, IEA

GO term: gap junction hemi-channel activity
A wide pore channel activity that enables the transport of a solute across a membrane via a gap junction hemi-channel. Two gap junction hemi-channels coupled together form a complete gap junction.
Identifier: GO:0055077
Synonyms: connexon channel activity
Parent terms: is a wide pore channel activity; part of gap junction channel activity
